Transcription factor: ZBTB39 (zinc finger and BTB domain containing 39)
Species: Homo sapiens
Database: TransmiR v3, ChIP-seq

Level 1: binding at a predicted promoter (15):
hsa-mir-107, hsa-mir-12136, hsa-mir-1302-10, hsa-mir-1302-3, hsa-mir-2467, hsa-mir-3159, hsa-mir-4437, hsa-mir-4440, hsa-mir-4441, hsa-mir-4485, hsa-mir-4728, hsa-mir-4793, hsa-mir-570, hsa-mir-6859-2, hsa-mir-7-3

Level 2: binding at a promoter supported by high-throughput data (5):
hsa-mir-591 hsa-mir-5001 hsa-mir-762 hsa-mir-6859-3 hsa-mir-6866
